GO Biological Process 2018
Organism: Danio rerio
Source: FishEnrichr
Each entry lists genes annotated to a Gene Ontology biological process.

## positive regulation of transcription from RNA polymerase II promoter in response to stress (GO:0036003)
Genes: hsf1, mbtps2, hsf2, hsf5, hsf4, si:dkey-18a10

## spliceosomal conformational changes to generate catalytic conformation (GO:0000393)
Genes: xab2, isy1, snrnp200, prpf19, prpf18

## regulation of cholesterol esterification (GO:0010872)
Genes: si:dkey-7f3, zgc:162608, apoea, apoa1a, apoa1b, apoeb, apoa4a, apoa4b

## positive regulation of steroid metabolic process (GO:0045940)
Genes: si:dkey-7f3, zgc:162608, apoea, apoa1a, apoa1b, apoeb, apoa4a, apoa4b

## AMP biosynthetic process (GO:0006167)
Genes: adsl, adss1, aprt, adss2l, adss

## phospholipid catabolic process (GO:0009395)
Genes: pla2g4ab, pla2g4aa, smpd1, zgc:101699, si:ch73-55i23, gpcpd1, pla2g4f

## regulation of sterol transport (GO:0032371)
Genes: si:dkey-7f3, zgc:162608, apoea, apoa1a, apoa1b, apoeb, apoa4a, apoa4b

## acidic amino acid transport (GO:0015800)
Genes: slc25a22b, slc25a55b, slc25a55a, slc25a22a, slc25a12, slc25a13, slc25a18

## regulation of peptide secretion (GO:0002791)
Genes: stxbp5l, llgl2, stxbp5a, stxbp5b, rhbdf1b, llgl1, rhbdf1a

## regulation of protein transport (GO:0051223)
Genes: stxbp5l, llgl2, stxbp5a, stxbp5b, rhbdf1b, llgl1, rhbdf1a

## nuclear polyadenylation-dependent ncRNA catabolic process (GO:0071046)
Genes: exosc7, exosc8, exosc9, tent4a, exosc2, exosc3

## ncRNA 3'-end processing (GO:0043628)
Genes: toe1, ints11, cpsf3, ints2, ints6l, ints7, ints6, ptcd1

## G-protein coupled serotonin receptor signaling pathway (GO:0098664)
Genes: parietopsin, htr5ab, htr5aa, htr1ab, htr1aa, LOC101885642

## medium-chain fatty acid metabolic process (GO:0051791)
Genes: abhd3, abhd2a, acadm, abhd2b, acot7

## negative regulation of leukocyte cell-cell adhesion (GO:1903038)
Genes: dusp3a, dusp3b, tnfaip8l2b, tnfaip8l2a, pag1

## regulation of actin cytoskeleton reorganization (GO:2000249)
Genes: baiap2b, baiap2l1b, baiap2l1a, baiap2l2b, baiap2a, baiap2l2a, zgc:158689

## regulation of mast cell chemotaxis (GO:0060753)
Genes: vegfab, pgfb, vegfbb, vegfaa, vegfba, vegfc, vegfd

## purine ribonucleoside monophosphate metabolic process (GO:0009167)
Genes: adcyap1a, nt5c2b, nt5c2a, adss1, adss2l, adcyap1b, adss

## negative regulation of lymphocyte proliferation (GO:0050672)
Genes: si:dkey-22i16, hhla2b, LOC103909728, si:ch211-24o10, hhla2a, si:ch211-241b2, si:dkey-15j16

## response to purine-containing compound (GO:0014074)
Genes: june, jund, jun, pebp1, junba, junbb

## response to organophosphorus (GO:0046683)
Genes: june, jund, jun, pebp1, junba, junbb

## cellular lipid catabolic process (GO:0044242)
Genes: lpin1a, acot8, zgc:123305, si:ch73-21k16, acot7

## establishment of protein localization to endoplasmic reticulum (GO:0072599)
Genes: pmm2, srpra, srp14, spcs1, spcs2, spcs3

## negative regulation of microtubule polymerization or depolymerization (GO:0031111)
Genes: apc2, camsap1b, camsap2b, camsap1a, camsap2a, inpp5jb, camsap3

## negative regulation of protein depolymerization (GO:1901880)
Genes: apc2, camsap1b, camsap2b, camsap1a, camsap2a, camsap3

## triglyceride-rich lipoprotein particle remodeling (GO:0034370)
Genes: si:dkey-7f3, zgc:162608, apoea, apoa1a, apoa1b, apoeb, apoa4a, apoa4b

## L-phenylalanine metabolic process (GO:0006558)
Genes: qdprb.4, hgd, qdprb.1, qdpra, qdprb.2, gstz1

## erythrose 4-phosphate/phosphoenolpyruvate family amino acid catabolic process (GO:1902222)
Genes: qdprb.4, hgd, qdprb.1, qdpra, qdprb.2, gstz1

## vesicle budding from membrane (GO:0006900)
Genes: golph3, atp8a1, golph3l, si:dkey-211e20, atp11c, si:dkey-27b3, atp11a

## ornithine transport (GO:0015822)
Genes: slc7a2, slc7a1a, slc7a3a, slc7a3b, slc7a1b, zgc:175280

## L-alpha-amino acid transmembrane transport (GO:1902475)
Genes: slc7a2, slc7a1a, slc7a3a, slc7a3b, slc7a1b, zgc:175280

## positive regulation of blood pressure by epinephrine-norepinephrine (GO:0003321)
Genes: adra1ba, adra1aa, adra1bb, adra1ab, adrb1

## sterol catabolic process (GO:0016127)
Genes: apoea, cadm1b, hsd3b7, apoeb, cyp46a1.1, cyp46a1.5

## alpha-amino acid metabolic process (GO:1901605)
Genes: gamt, ass1, mtrr, ddah2, kmo, si:ch211-286f9, aldh6a1

## postsynaptic density organization (GO:0097106)
Genes: shank1, si:ch1073-450f2, shank3b, shank3a, shank2b

## postsynaptic specialization assembly (GO:0098698)
Genes: shank1, si:ch1073-450f2, shank3b, shank3a, shank2b

## excitatory synapse assembly (GO:1904861)
Genes: shank1, si:ch1073-450f2, shank3b, shank3a, shank2b

## nucleic acid metabolic process (GO:0090304)
Genes: lsm8, casc3, lsm1, tk1, eri2, eri1, rad50

## protein localization to non-motile cilium (GO:0097499)
Genes: tulp1b, tulp1a, tub, si:dkey-220f10, tulp3, bbip1, arl13b, arl13a

## protein localization to ciliary membrane (GO:1903441)
Genes: tulp1b, tulp1a, tub, si:dkey-220f10, tulp3, bbip1, arl13b, arl13a

